GO term: L-valine catabolic process
Species: Drosophila melanogaster
Database: Gene Ontology annotations
Description: The chemical reactions and pathways resulting in the breakdown of L-valine.
Identifier: GO:0006574
Synonyms: valine breakdown; valine catabolism; valine degradation
Parent terms: is a branched-chain amino acid catabolic process; is a proteinogenic amino acid catabolic process
Aspect: biological process
Evidence codes: IBA biological aspect of ancestor; IEA electronic annotation; IMP mutant phenotype; ISS sequence or structural similarity

Genes annotated directly (9):
- CG15093 (uncharacterized protein): involved in, ISS; IBA; IEA
- Dld: involved in, IMP PMID:39838082
- CG17896 (uncharacterized protein): involved in, ISS; IBA
- BckdhA (Branched chain keto acid dehydrogenase E1 subunit alpha): involved in, IMP PMID:39838082
- Hibch (3-hydroxyisobutyryl-CoA hydrolase): involved in, IMP PMID:40056416; IBA; IEA
- BckdhB (Branched chain keto acid dehydrogenase E1 subunit beta): involved in, IMP PMID:39838082
- Echs1 (Enoyl-CoA hydratase, short chain 1): involved in, IMP PMID:39727068; IMP PMID:40056416
- Bcat (Branched chain amino acid transaminase): involved in, IMP PMID:33889813; IMP PMID:39838082; IBA
- Dbct (Dihydrolipoamide branched chain transacylase E2): involved in, IMP PMID:32680850; IMP PMID:39838082
